GO term: protein-arginine omega-N asymmetric methyltransferase activity
Species: Bos taurus
Database: Gene Ontology annotations
Description: Catalysis of the addition of a second methyl group to methylated peptidyl-arginine. Methylation is on the same terminal nitrogen (omega nitrogen) residue that was previously methylated, resulting in asymmetrical peptidyl-N(omega),N(omega)-dimethylated arginine residues.
Identifier: GO:0035242
Synonyms: protein arginine omega-N asymmetric methylase activity; protein arginine omega-N asymmetric methyltransferase activity
Parent terms: is a protein-arginine N-methyltransferase activity
Aspect: molecular function
Evidence codes: IBA biological aspect of ancestor; IEA electronic annotation; ISS sequence or structural similarity

Genes annotated directly (2):
- PRMT6 (protein arginine methyltransferase 6): enables, IEA; ISS
- PRMT8 (protein arginine methyltransferase 8): enables, IEA; IBA

Genes annotated directly: enables, IEA (5):
- PRMT2 (protein arginine methyltransferase 2)
- PRMT1 (protein arginine methyltransferase 1)
- PRMT3 (protein arginine methyltransferase 3)
- METTL23 (methyltransferase like 23)
- CARM1 (coactivator associated arginine methyltransferase 1)
